# visceral heterotaxy 5

Organism: Homo sapiens
Source: Rat Genome Database disease ontology annotations
Evidence codes: EXP inferred from experiment; IAGP association of genotype and phenotype; ISO sequence orthology

A visceral heterotaxy that is characterized by complete right-to-left reversal of the position of the major thoracic and abdominal organs and that has material basis in heterozygous mutation in the NODAL gene on chromosome 10q22.

Genes annotated directly (18):
- ZIC3 (Zic family zinc finger 3): IAGP PMID:9354794
- DNAH11 (dynein axonemal heavy chain 11): IAGP from ClinVar PMID:17576681
- CFAP52 (cilia and flagella associated protein 52): IAGP from ClinVar PMID:16199547; IAGP from ClinVar PMID:25741868; IAGP from ClinVar PMID:28492532
- ANKS6 (ankyrin repeat and sterile alpha motif domain containing 6): EXP from CTD PMID:23793029
- RAB23 (RAB23, member RAS oncogene family): IAGP from ClinVar PMID:25741868
- DNAAF1 (dynein axonemal assembly factor 1): IAGP from ClinVar PMID:16199547
- DNAH5 (dynein axonemal heavy chain 5): IAGP from ClinVar PMID:11062149; IAGP from ClinVar PMID:11788826; IAGP from ClinVar PMID:25741868
- NPHP3 (nephrocystin 3): ISO PMID:18371931
- USP11 (ubiquitin specific peptidase 11): IAGP from ClinVar
- NME7 (NME/NM23 family member 7): susceptibility, ISO PMID:20080492
- CFAP61 (cilia and flagella associated protein 61): IAGP from ClinVar PMID:25741868
- CCDC39 (coiled-coil domain 39 molecular ruler complex subunit): IAGP from ClinVar PMID:21131972
- PKD1L1 (polycystin 1 like 1, transient receptor potential channel interacting): IAGP from ClinVar PMID:25741868 | susceptibility, ISO PMID:20080492
- ACVR2B (activin A receptor type 2B): EXP from CTD PMID:9916847
- DNAH7 (dynein axonemal heavy chain 7): IAGP from ClinVar; IAGP from ClinVar PMID:25741868
- TAOK1 (TAO kinase 1): IAGP from ClinVar PMID:25741868
- NODAL (nodal growth differentiation factor): IAGP from ClinVar; IAGP from OMIM; IAGP from ClinVar PMID:16199547; 6 more
- ODAD2 (outer dynein arm docking complex subunit 2): IAGP from ClinVar PMID:16199547

Identifier: DOID:758
Synonyms: complete transposition; HTX5; laterality sequence; NODAL-RELATED CONDITION; situs inversus; situs inversus totalis
Parent terms: is a visceral heterotaxy; is a autosomal dominant disease
